NCI-H3122
Homo sapiens, Harmonizome dataset COSMIC Cell Line Gene Mutation Profiles

cell line derived from lung (Catalogue of Somatic Mutations In Cancer)

Set type: cell line
Association: gene-cell line associations by mutation of gene in cell line
Measurement: gene mutation by data aggregation

Genes (379):
VPS13C, KIRREL2, PPM1D, OPN4, CHIT1, POLR1C, PLEKHA7, PNMA5, TRAP1, ACLY, ZNF197, ARHGEF9, ICA1, IGSF21, ERLEC1, COL4A4, SLC24A5, HERC1, TBC1D4, BRINP2, TMEM132D, AP1G2, AFF3, TBC1D2, MUS81,
KDM4A, DDX18, SH3TC1, MEGF6, CNDP1, PLA2R1, PCDHB11, XRCC5, ITGA5, MYH7, KIAA1671, SMU1, SIGLEC8, LAMA2, SLC22A14, C7, ATP13A2, SF1, EXOC3L1, TTC28, HECA, TMEM237, RADIL, MNX1, THUMPD3,
SIGLEC9, TAS2R41, LBH, SLC39A10, RBMX, PLBD2, FSD2, SLCO1B7, FAM135B, MT1E, HDAC5, PLA2G4D, SLC6A17, ARSL, CST8, ITPRID1, IFI44, ABCB4, ATF3, ZNF804A, CCDC116, ANGPT4, TSPYL4, ADAMTS12, ACP4,
SLC45A1, TCHHL1, SRMS, FMN1, TSHZ3, BRD8, HTR5A, CUL7, CYFIP2, P4HA1, DNAH11, ZNF646, CEACAM18, MAST2, NOL12, ZP1, FOXH1, ICE1, SLC2A1, NIPA2, ZNF438, G3BP1, SVIL, ERGIC2, LIM2,
MADD, FLNC, PIR, PCDHA5, CRLF1, ANKRD35, ABCB11, MINK1, ARFGEF2, JPH4, PEAK1, HDAC8, FOXC2, NLRP12, POU4F2, DGCR6L, B4GALNT3, SH3GL2, BSPH1, RASGRP4, CCNE1, ARIH1, FANCA, TPTE, ZDHHC13,
PCDHGA10, CRB2, EIF2S3, GRAMD1A, CDH1, RALY, GRID2, CDC14B, EIF2A, UPF1, WWOX, HOXA2, LAMA1, AHNAK2, CES5A, NTNG2, DOCK4, CCDC183, COPS4, TYRP1, SACS, RTL6, LLGL2, ACOX1, BCAS3,
SPHKAP, DOCK1, WDR26, SVEP1, ZNF132, COP1, RUNX1T1, TNFRSF10B, H3-7, DSG2, CLCC1, GALNT8, DNA2, POMT1, TTLL11, STARD9, XKR6, NOG, PEG10, CTNND2, GAPVD1, SMTN, COL10A1, SSPN, RAPGEF2,
PARP4, RBM46, TPTE2, ENDOD1, RB1, CLCN3, NFRKB, ZNF644, CASP8AP2, NF1, DDX27, OBSCN, YIF1B, PLCB3, DMBT1, PCDH18, LRRCC1, SPAG1, CDH7, ZNF639, ITGB2, KIR2DL3, TACC2, MYPN, MAEL,
RNASE9, LPA, ZNF528, ANKRD36, CHRND, RCBTB2, DNAH14, OR13A1, SERPINC1, VCAN, ODAD1, PTX4, ALB, HTR1E, PLXNA4, ST8SIA6, INSRR, YY1AP1, TLN2, OCM2, RNLS, EXOC4, HUNK, COL18A1, ROBO1,
SPAG8, PARG, ASAP2, HHIPL1, PTPN14, UCP1, ZNF862, RBL1, CENPE, SCN11A, HYDIN, PARP6, LRATD1, GGA3, CDH2, MRTFA, OR2G6, SLC12A3, BTBD8, CPED1, TRPC7, LIMD1, CHST8, NIBAN2, OR6B3,
BBS1, POLR2M, MUC16, ZNF705A, CPN2, MAP3K9, RAD54L2, TP53, AKIRIN1, SNX24, UBR4, SFR1, MTMR10, MYH7B, APOL6, ZC3H10, GPR17, NOS1, USH2A, G3BP2, RCOR2, RANBP2, IDS, ST6GALNAC6, GJA9,
AP1B1, PROCR, BICD1, MTMR12, GABRR3, KCNAB1, AREL1, DONSON, NAMPTP1, THOC6, ZFAND2A, TBC1D8, ARID1B, KCNA5, KCNC1, CYP4V2, IL12A, BAG3, PTCH2, IGF2R, PTPN22, ARHGEF26, ABCC5, SLC2A12, ANK3,
UBXN11, KMT2D, PDCD1, SELENOV, AGK, WNK1, OR51H1, PCDH11X, CRTC1, DIO1, ZNF44, NPNT, SNRPB, SLC13A5, VMA12, CILP, KIFC2, ANO7, HNRNPCL1, CCDC117, DIDO1, NEK5, OAS3, FAM110B, NPHP4,
ROS1, INSIG2, DNPEP, NCDN, MBTPS1, CSRP2, DUSP5, IGF2BP3, TFAP2A, HIPK2, AHI1, ZNF799, IFNAR1, ADAMTS9, NPR3, SLITRK2, MIA2, RGS18, SAMM50, FNDC1, OR13C3, RBP4, MRTFB, GAPDHS, PBX3,
NLRP5, ZNF329, MAS1L, HHLA1, PZP, ZNF470, MUC4, VWDE, STYXL2, CTSC, CNPPD1, FAM47B, MTREX, ZNF496, SPRR1B, PLK4, SNRPA, PAIP1, TRAPPC9, ATF7IP, CCDC33, MPPED1, TNIP1, EXO1, H1-6,
ZNF500, CDC73, PHLPP2, BOC
